GO term: kinase activity
Species: Danio rerio
Database: Gene Ontology annotations
Description: Catalysis of the transfer of a phosphate group, usually from ATP, to a substrate molecule.
Identifier: GO:0016301
Synonyms: phosphokinase activity
Parent terms: is a transferase activity, transferring phosphorus-containing groups
Child terms with annotated genes: lipid kinase activity (39); NAD+ kinase activity (1); adenylylsulfate kinase activity (1); choline kinase activity (1); creatine kinase activity (3); dephospho-CoA kinase activity (1); ethanolamine kinase activity (2); glycerol kinase activity (2); pantothenate kinase activity (2); protein kinase activity (602); selenide, water dikinase activity (2); pyridoxal kinase activity (2); riboflavin kinase activity (1); glycerate kinase activity (1); carbohydrate kinase activity (18); amino acid kinase activity (3); nucleobase-containing compound kinase activity (35); ADP-specific glucokinase activity (1); acylglycerol kinase activity (1); alkylglycerol kinase activity (3); glucuronokinase activity (1); fucokinase activity (1); ribosylnicotinamide kinase activity (1); sedoheptulokinase activity (1); nicotinate riboside kinase activity (1); inositol phosphate kinase activity (12)
Aspect: molecular function
Evidence codes: IDA direct assay; IEA electronic annotation; ISS sequence or structural similarity

Genes annotated directly (6):
- ikbkb (inhibitor of nuclear factor kappa B kinase subunit beta): enables, IDA PMID:28808254; IEA
- coq8aa (coenzyme Q8A, genome duplicate a): enables, ISS
- atm (ATM serine/threonine kinase): enables, IDA PMID:15235110; IEA
- ccne1 (cyclin E1): enables, IDA PMID:9019240
- pomk (protein O-mannose kinase): enables, IDA PMID:27879205; IEA
- cdk10 (cyclin dependent kinase 10): enables, IDA PMID:23902762; IEA

Genes annotated directly: enables, IEA (515):
aak1a, aak1b, abl1, abl2, acvr1ba, acvr1bb, acvr1c, acvr1l, acvr2aa, acvr2ab, acvr2bb, acvrl1, adpgk2, agk, akt3b, aldh18a1, atr, axl, bckdk, blk, bmp2k, bmpr1ab, bmpr1ba, braf, brsk1a,
brsk1b, brsk2a, brsk2b, btk, bub1, camk1a, camk1b, camk1gb, camk2a, camk2b1, camk2b2, camk2g1, camk2g2, camkk1a, camkk2, caska, caskb, cdc42bpaa, cdc42bpab, cdc42bpb, cdc7, cdk11b, cdk12, cdk13, cdk14,
cdk16, cdk17, cdk18, cdk19, cdk21, cdk4, cdk6, cerk, chek1, chek2, cita, ckba, ckma, ckmt2a, clk2a, clk4a, clk4b, csf1rb, csnk1g2a, csnk1g2b, csnk2a1, csnk2a2b, csnk2a4, dapk1, dapk2a,
dapk2b, dapk3, dclk1a, dclk2a, dclk2b, dclk3, ddr1, ddr2a, ddr2b, ddr2l, dgkaa, dgkab, dgkb, dgke, dgkg, dgkh, dgki, dgkza, dgkzb, dlg3, dlg4a, dlg4b, dlg5a, dlg5b.1, dyrk1ab,
dyrk1b, dyrk2, dyrk3, dyrk4, eif2ak1, eif2ak3, eif2ak4, ek1, epha2b, epha3, epha4b, epha4l, epha6, epha7, epha8, ephb1, ephb2a, ephb2b, ephb3b, ephb6, erbb4a, erbb4b, ern1, ern2, fer,
fes, fgfr1b, fggy, frk, gak, galk2, gk5, gkup, grk3, grk4, grk5, grk5l, grk6, gsk3aa, gsk3ba, gsk3bb, guk1a, hck, hipk1a, hipk1b, hipk2, hipk3a, hipk3b, hunk, igf1ra,
igf1rb, insra, ip6k1, ipmka, irak1, itk, itpka, itpkb, itpkca, itpkcb, jak3, kalrna, kitb, ksr1b, ksr2, lats2, lmtk2, lmtk3, lmtka, lmtkb, lrguk, lrrk2, magi1a, magi1b, magi2a,
magi2b, magi3a, magi3b, magixa, magixb, map2k4a, map2k4b, map3k1, map3k10, map3k12, map3k13, map3k14a, map3k14b, map3k15, map3k19, map3k20a, map3k20b, map3k21, map3k4, map3k5, map3k7, map3k8, map3k9, mapk10, mapk3,
mapk7, mapk9, mark1, mark2a, mark2b, mark3a, mark3b, mark4a, mark4b, mast1a, mast1b, mast2, mast3a, mast3b, mast4, matk, mertka, mink1, mknk1, mpp1, mpp2a, mpp2b, mpp3a, mpp3b, mpp4a,
mpp4b, mst1ra, mst1rb, mtor, mylk2, mylk4a, mylk4b, mylk5, mylka, mylkb, myo3b, nadk2, nek1, nek10, nek11, nek5, nek6, nek7, nek9, nim1ka, nim1kb, nlk2, ntrk1, ntrk2a, ntrk2b,
ntrk3a, ntrk3b, nuak1a, nuak1b, nuak2, obscna, pak1, pals1b, pals2a, pals2b, pask, pdgfrb, pdk1, pdk2a, pdk3a, peak1, phkg1b, pi4kaa, pi4kab, pi4kb, pik3c2a, pik3c2b, pik3c2g, pik3c3, pik3ca,
pik3cb, pik3cg, pik3r4, pikfyve, pim3, pimr100, pimr109, pimr115, pimr117, pimr118, pimr119, pimr120, pimr123, pimr124, pimr127, pimr129, pimr130, pimr131, pimr132, pimr133, pimr134, pimr135, pimr136, pimr138, pimr140,
pimr141, pimr142, pimr144, pimr145, pimr146, pimr147, pimr148, pimr150, pimr151, pimr153, pimr154, pimr156, pimr157, pimr158, pimr167, pimr169, pimr172, pimr175, pimr179, pimr193, pimr199, pimr210, pimr211, pimr213, pimr214,
pimr46, pimr47, pimr48, pimr50, pimr51, pimr52, pimr54, pimr55, pimr58, pimr63, pimr64, pimr65, pimr66, pimr67, pimr68, pimr71, pimr80, pimr81, pimr82, pimr84, pimr93, pimr94, pimr95, pip4k2ab, pip4k2cb,
pip5k1aa, pip5k1ab, pip5k1ba, pip5k1bb, pip5k1ca, pip5k1cb, pip5kl1, pkn1a, pkn1b, pkn2a, pkn3, plk2a, plk3, pnck, prkaa1, prkaa2, prkacaa, prkacba, prkcaa, prkcab, prkcdb, prkcea, prkceb, prkcg, prkchb,
prkcq, prkd1, prkd2, prkd3, prkd4, prkdc, prkg1a, prkg1b, prkg1l, prkg2, prkg2l, prkg3, prkx, prpf4ba, ptk2ab, ptk2ba, ptk7b, raf1a, raf1b, ripk3, ripk4, rock1, rock2a, rock2b, ror1,
ror2, ros1, rps6ka1, rps6ka2, rps6ka3a, rps6ka3b, rps6ka4, rps6ka5, rps6kal, rps6kb1a, rskrb, ryk, sbk1, sgk2b, shpk, si:ch211-122l14.5, si:ch211-167j9.5, si:ch211-171h4.3, si:ch211-195b13.1, si:ch211-1i11.3, si:ch211-220i18.4, si:ch211-243j20.2, si:ch211-27e6.1, si:ch73-122k23.1, si:ch73-206d17.1,
si:ch73-22a13.3, si:ch73-340m8.2, si:ch73-383l1.1, si:ch73-40a2.1, si:ch73-60h1.1, si:dkey-112g5.3, si:dkey-172j4.3, si:dkey-192d15.2, si:dkey-240h12.4, si:dkey-265c15.9, si:dkey-58b18.7, si:dkey-58i8.5, si:dkey-8e10.3, si:rp71-17i16.5, si:rp71-1l17.1, si:zfos-2326c3.2, sik1, sik2a, sik2b, sik3, slka, slkb, smg1, snrka, spegb,
sphk1, sphk2, srms, srpk1b, srpk2, srpk3, stk17a, stk33, stk36, stk38b, stk38l, stk40, syk, taok1a, taok1b, taok2a, taok2b, taok3a, tec, tesk1a, tesk1b, tgfbr2a, tgfbr2b, tgfbr2l, tjp1a,
tjp1b, tjp2a, tjp2b, tjp3, tlk1a, tnika, tnikb, tnk1, tnk2a, tnk2b, tp53rk, triob, ttn.1, txk, tyk2, uck1, uck2a, uck2b, uckl1a, uckl1b, ulk1b, ulk2, unm_sa1261, vrk2, wee1,
wnk1a, wnk1b, wnk2, wnk3, wnk4a, wnk4b, wu:fc43d05, yrk, zgc:158263, zgc:158659, zgc:172295, zgc:86598, zmp:0000000653, zmp:0000000881, zmp:0000000896

Further genes annotated to more specific terms (235):
abr, ak1, ak2, ak3, ak5, ak6, ak7a, ak7b, ak8, ak9, alk, alpk1, alpk2, alpk3a, alpk3b, aurkb, baz1b, bcr, bmpr2a, bsk146, bub1ba, camk2d1, camk2d2, camkvb, cdk15,
cdk20, cdk8, cdk9, cdkl1, chka, chuk, citb, clp1, cmpk1, cmpk2, coq8b, csf1ra, csnk1da, csnk1db, csnk1g1, dcaf1, dcakd, dck, dguok, dstyk, dtymk, eef2k, eng, epha4a, ephb3a,
ephb4a, ephb4b, erbb3a, erbb3b, etnk1, fam20ca, fam20cb, fastk, fcsk, fgfr1a, fgfr1bl, fgfr2, fgfr3, fgfr4, fjx1, flt4, fyna, fynb, gc2, gck, gdnfa, gfra1a, glyctk, gne, grk7a,
grk7b, gucy2ca, gucy2cb, gucy2d, gucy2f, gucy2g, haspin, hkdc1, hykk.1, hykk.2, ippk, irak4, itpk1a, itpk1b, jak1, kalrnb, kdr, kdrl, khk, kita, ksr1a, limk1b, limk2, lrrk1, ltk,
map2k6, map3k2, map3k22, map3k3, map4k1, map4k3a, map4k3b, map4k5, mapk12a, mapk13, mapk14a, mapk14b, mapk15, mapk8b, mastl, melk, mtmr8, mylk3, myo3a, nagk, nek8, nme2a, nme2b.1, nme3, nme4,
nme6, nme7, nme9, nmrk2, nol9, npr1a, npr1b, npr2, nrbp2a, nrbp2b, nrp1a, nt5c2a, nt5c2b, obscnb, pak4, pak5, pak6a, pak6b, pank1a, pank2, papss2b, pbk, pdgfra, pdik1l, pdxka,
pdxkb, pfkfb1, pfkfb2b, pfkfb4a, pfkfb4b, pfkla, pfklb, pfkmb, pfkpa, pfkpb, pi4k2a, pi4k2b, pim2, pimr187, pimr188, pimr190, pimr201, pkdccb, pkn2b, plk4, pnkp, ppip5k1a, ppip5k1b, ppip5k2, prkar1b,
prkcbb, prkci, pskh1, ptk6a, rap1b, rfk, riok2, sephs1, sephs3, sgk1, si:ch211-151m7.3, si:ch211-165a10.2, si:ch211-198e20.10, si:ch211-217i17.1, si:ch211-250g4.3, si:ch211-285c6.3, si:ch211-57m13.9, si:ch73-212p10.2, si:dkey-211e20.8, si:dkey-248f6.3, si:dkey-37g12.1, si:dkey-80c24.1, si:dkey-91m11.5, si:dkey-93l1.6, si:dkey-96f10.1,
spega, src, stk24b, stk25a, stk25b, stk3, stk31, stk39, styk1a, styk1b, taf1, taf9, taok3b, tek, tex14, tie1, tk2, tlk1b, tlk2, tnni3k, trioa, trpm7, ttbk1a, ttbk1b, ttbk2a,
ttbk2b, ttk, tyro3, uhmk1, vrk1, vrk3, wee2, yes1, zgc:113162, zgc:162952
